Organism: Homo sapiens
Source: Harmonizome dataset PFOCR Pathway Figure Associations 2024
Set type: pathway
Association: protein-pathway associations extracted from figures in published literature
Measurement: association by literature curation

Genes (14):
- ARHGEF7 (Rho guanine nucleotide exchange factor 7)
- ATF2 (activating transcription factor 2)
- CHN2 (chimerin 2)
- DIXDC1 (DIX domain containing 1)
- EPB41L3 (erythrocyte membrane protein band 4.1 like 3)
- KALRN (kalirin RhoGEF kinase)
- KLHL2 (kelch like family member 2)
- MAP2K4 (mitogen-activated protein kinase kinase 4)
- MAP3K13 (mitogen-activated protein kinase kinase kinase 13)
- MAP3K4 (mitogen-activated protein kinase kinase kinase 4)
- MCF2L (MCF.2 cell line derived transforming sequence like)
- TRIO (trio Rho guanine nucleotide exchange factor)
- UNK (unk zinc finger)
- VAV2 (vav guanine nucleotide exchange factor 2)

Set: PMC2724029__F5
Signaling networks upregulated in migrating neuroblasts (Pathway Figure Optical Character Recognition, )
Study: PMC2724029
Link: https://pfocr.wikipathways.org/figures/PMC2724029__F5.html
